selenium compound metabolic process
Bos taurus, Gene Ontology annotations

The chemical reactions and pathways involving compounds that contain selenium, such as selenocysteine.

Identifier: GO:0001887
Synonyms: selenium compound metabolism; selenium metabolic process; selenium metabolism
Parent terms: is a metabolic process
Aspect: biological process
Evidence codes: IEA electronic annotation

Genes annotated directly: involved in, IEA (4):
- TXNRD1 (thioredoxin reductase 1)
- SARS1 (seryl-tRNA synthetase 1)
- EEFSEC (eukaryotic elongation factor, selenocysteine-tRNA specific)
- SEPSECS (Sep (O-phosphoserine) tRNA:Sec (selenocysteine) tRNA synthase)
